INVS (Homo sapiens): relations recorded in MSigDB transcription factor motif sets

INVS has its expression controlled by ELK1; ESR1; GABPA; GABPB2; HNF4A; LEF1; LMO2; MYOD1; TCF3; VSX1.